Organism: Caenorhabditis elegans
Source: WormEnrichr library Phenotypes WormBase 2018
Set type: genes associated with a phenotype

Genes (12):
srf-10, bus-8A, bus-8, bus-4, tba-9, bus-17, tbb-4, tba-6, bus-2, pkd-2, srf-3, bus-12

Set: post hermaphrodite contact variant WBPhenotype:0004006
